mitochondrial translational termination
Caenorhabditis elegans, Gene Ontology annotations

The process resulting in the release of a polypeptide chain from the ribosome in a mitochondrion, usually in response to a termination codon (note that mitochondria use variants of the universal genetic code that differ between different taxa).

Identifier: GO:0070126
Synonyms: mitochondrial translation termination
Parent terms: is a translational termination; part of mitochondrial translation
Aspect: biological process
Evidence codes: IBA biological aspect of ancestor

Genes annotated directly (2):
- mrpl-58 (Large ribosomal subunit protein mL62): involved in, IBA
- mrrf-1 (Ribosome-recycling factor, mitochondrial): involved in, IBA
